Organism: Homo sapiens
Source: Harmonizome dataset InterPro Predicted Protein Domain Annotations
Set type: protein domain
Association: protein-protein domain associations by sequence similarity to domain signatures
Measurement: association by computational motif search

Genes (8):
- KCNA1 (potassium voltage-gated channel subfamily A member 1)
- KCNA10 (potassium voltage-gated channel subfamily A member 10)
- KCNA2 (potassium voltage-gated channel subfamily A member 2)
- KCNA3 (potassium voltage-gated channel subfamily A member 3)
- KCNA4 (potassium voltage-gated channel subfamily A member 4)
- KCNA5 (potassium voltage-gated channel subfamily A member 5)
- KCNA6 (potassium voltage-gated channel subfamily A member 6)
- KCNA7 (potassium voltage-gated channel subfamily A member 7)

Gene set: Potassium channel, voltage dependent, Kv1
Link: https://www.ebi.ac.uk/interpro/entry/IPR003972
